Curated gene-disease associations, DisGeNET
Organism: Homo sapiens

Alagille Syndrome 2: NOTCH2, JAG1
Albers-Schonberg Disease, Autosomal Recessive: TCIRG1
Albinism: AP3D1, LYST
Albinism with hemorrhagic diathesis and pigmented reticuloendothelial cells: HPS1
Albinism, Ocular: AP3D1, GNAI3
Albinism, Tyrosinase-Negative: TYR, MITF
Albinism, Tyrosinase-Positive: MITF, TYR
Albinism, Yellow-Mutant: MITF, TYR
Albright's hereditary osteodystrophy: GNAS
Alcohol Toxicity: ATOH1, CCND2
Alcohol Withdrawal Delirium: CLOCK
Alcohol Withdrawal Seizures: SLC29A1, MPDZ
Alcohol Withdrawal-Induced Major Motor Seizure: SLC29A1
Alcohol consumption during pregnancy: HPRT1
Alcohol-Induced Disorders: ALDH2
Alcohol-Induced Disorders, Nervous System: CIRBP
Alcoholic Steatohepatitis: CYP2E1, PPARA, SOD1
Alexander Disease: GFAP
Alexia: DNAAF4
Alkaline phosphatase raised: PIGB
Alkalosis: AGT
Alkaptonuria: HGD
Allan-Herndon-Dudley syndrome (AHDS): SLC16A2
Allergic rhinitis (disorder): IL13, HRH1
Allergy to peanuts: AHR
Alopecia congenita keratosis palmoplantaris: GJA1
Alopecia universalis: HR
Alopecia universalis congenita: HR
Alopecia, Neurologic Defects, and Endocrinopathy Syndrome: RBM28
Alopecia-Mental Retardation Syndrome 1: AHSG
Alpers Syndrome (disorder): POLG, PARS2
Alpha thalassemia intermedia: HBA1, HBA2
Alpha-Aminoadipic Semialdehyde Deficiency Disease: AASS
Alpha-B Crystallinopathy: CRYAB
Alpha-Methylacyl-CoA Racemase Deficiency: AMACR
Alpha-Sarcoglycanopathies: SGCA
Alpha-Thalassemia Mental Retardation Syndrome, Deletion-Type: HBA1, HBA2
Alpha-Thalassemia Myelodysplasia Syndrome: ATRX
Alpha-thalassemia/mental retardation syndrome (301040) is an allelic disorder: HBA1, HBA2
Alport Syndrome, Mental Retardation, Midface Hypoplasia, and Elliptocytosis: ACSL4, AMMECR1, KCNE5
